Organism: Mus musculus
Source: miEAA, miRTarBase mature

microRNAs (2):
- mmu-miR-129-5p
- mmu-miR-742-3p

microRNA set: Gnaz
